# Plasma Cell Neoplasm

Organism: Homo sapiens
Source: Harmonizome dataset DisGeNET Gene-Disease Associations
Set type: disease
Association: gene-disease associations curated from genetic association studies
Measurement: genetic association by data aggregation from genome-wide association and other genetic association studies

Genes (45):
FLT4 SETBP1 BRAF NAPSA PKD2L1 NCAM1 FOXP1 BCL10 KIT IGF1 IGH PIGA CD19 MET CD38 CD99 ALK CDKN2A DAPK1 FGFR3 MS4A1 TNFRSF17 CD79A BHLHA15 PTEN
DCC PCM1 CCND1 BCL2L1 MYC PTPRC CXCL8 CD40 IL4 LPL TP53 MYOM2 XBP1 KRT20 LDLRAP1 IL6 MBD1 HRAS GATA1 CSF3

Link: https://www.disgenet.org/browser/0/1/0/C1959632
